Organism: Homo sapiens
Source: Harmonizome dataset HMDB Metabolites of Enzymes
Set type: metabolite
Association: protein-metabolite associations by manual literature curation
Measurement: association by literature curation

Genes (34):
- MOGAT2 (monoacylglycerol O-acyltransferase 2)
- CETP (cholesteryl ester transfer protein)
- DGAT1 (diacylglycerol O-acyltransferase 1)
- APOA1 (apolipoprotein A1)
- PNPLA3 (patatin like domain 3, 1-acylglycerol-3-phosphate O-acyltransferase)
- SLC27A1 (solute carrier family 27 member 1)
- PLB1 (phospholipase B1)
- LIPF (lipase F, gastric type)
- LPL (lipoprotein lipase)
- APOE (apolipoprotein E)
- APOA5 (apolipoprotein A5)
- MOGAT3 (monoacylglycerol O-acyltransferase 3)
- MOGAT1 (monoacylglycerol O-acyltransferase 1)
- MTTP (microsomal triglyceride transfer protein)
- P4HB (prolyl 4-hydroxylase subunit beta)
- LIPG (lipase G, endothelial type)
- LIPA (lipase A, lysosomal acid type)
- APOC3 (apolipoprotein C3)
- CES1 (carboxylesterase 1)
- APOB (apolipoprotein B)
- CD36 (CD36 molecule (CD36 blood group))
- MGLL (monoglyceride lipase)
- CEL (carboxyl ester lipase)
- PNLIP (pancreatic lipase)
- CPT1B (carnitine palmitoyltransferase 1B)
- PNPLA4 (patatin like domain 4, phospholipase and triacylglycerol lipase)
- CPT1A (carnitine palmitoyltransferase 1A)
- PNLIPRP2 (pancreatic lipase related protein 2 (gene/pseudogene))
- DGAT2 (diacylglycerol O-acyltransferase 2)
- APOA4 (apolipoprotein A4)
- LIPE (lipase E, hormone sensitive type)
- CPT2 (carnitine palmitoyltransferase 2)
- LIPC (lipase C, hepatic type)
- PNLIPRP1 (pancreatic lipase related protein 1)

Gene list: TG(18:3(9Z,12Z,15Z)/14:0/22:5(7Z,10Z,13Z,16Z,19Z))
Link: http://www.hmdb.ca/metabolites/HMDB55152
